Peptidase C19
Homo sapiens, Enrichr library Pfam InterPro Domains

Set type: genes whose proteins contain a domain or belong to a family
Resource: ftp://ftp.ebi.ac.uk/pub/databases/interpro/

Genes (53):
USP9Y, USP1, USP2, USP31, USP4, USP32, USP44, USP46, USP34, USP28, USP17L4, USP17L2, USP20, USP13, USP49, USP5, USP19, USP39, USP29, USP38, USP17L3, USP3, USP6, USP17L8, USP24,
USP43, IPR001394, USP36, USP9X, USP12, USP17L5, USP53, USP30, USP18, USP7, USP17L7, USP22, USP40, USP35, USP21, USP15, USP14, USP16, LOC728419, USP26, USP51, USP50, USP10, USP48, USP8,
USP25, USP47, USP33
